Organism: Homo sapiens
Source: Gene Ontology annotations
Aspect: biological process
Evidence codes: IDA direct assay

Genes annotated directly (1):
- PEX14 (peroxisomal biogenesis factor 14): involved in, IDA (occurs in fibroblast) PMID:21525035

GO term: peroxisome transport along microtubule
The directed movement of a peroxisome along a microtubule, mediated by motor proteins.
Identifier: GO:0036250
Parent terms: is a organelle transport along microtubule
